Set: Riboflavin Monophosphate
Species: Homo sapiens
Database: Harmonizome dataset DrugBank Drug Targets
Link: http://www.drugbank.ca/drugs/DB03247
Set type: drug
Association: protein-drug associations by manual literature curation
Measurement: association by literature curation

Genes (12):
- PPCDC (phosphopantothenoylcysteine decarboxylase)
- POR (cytochrome p450 oxidoreductase)
- RPS6KA4 (ribosomal protein S6 kinase A4)
- PNPO (pyridoxamine 5'-phosphate oxidase)
- RFK (riboflavin kinase)
- DPYD (dihydropyrimidine dehydrogenase)
- NOS1 (nitric oxide synthase 1)
- BLVRB (biliverdin reductase B)
- HAO1 (hydroxyacid oxidase 1)
- DHODH (dihydroorotate dehydrogenase (quinone))
- HAO2 (hydroxyacid oxidase 2)
- SGK1 (serum/glucocorticoid regulated kinase 1)
